TEX13A
Homo sapiens, Enrichr library BioPlex 2017

Set type: proteins that physically interact with the named protein or belong to its complex
Resource: http://bioplex.hms.harvard.edu/

Genes (18):
- ASPM (assembly factor for spindle microtubules)
- BDH2 (3-hydroxybutyrate dehydrogenase 2)
- BTG3 (BTG anti-proliferation factor 3)
- CNOT1 (CCR4-NOT transcription complex subunit 1)
- CNOT10 (CCR4-NOT transcription complex subunit 10)
- CNOT11 (CCR4-NOT transcription complex subunit 11)
- CNOT2 (CCR4-NOT transcription complex subunit 2)
- CNOT3 (CCR4-NOT transcription complex subunit 3)
- CNOT6 (CCR4-NOT transcription complex subunit 6)
- CNOT6L (CCR4-NOT transcription complex subunit 6 like)
- CNOT7 (CCR4-NOT transcription complex subunit 7)
- CNOT8 (CCR4-NOT transcription complex subunit 8)
- CNOT9 (CCR4-NOT transcription complex subunit 9)
- RNF20 (ring finger protein 20)
- RNF40 (ring finger protein 40)
- SETD3 (SET domain containing 3, actin N3(tau)-histidine methyltransferase)
- SMARCC2 (SWI/SNF related BAF chromatin remodeling complex subunit C2)
- SMARCD2 (SWI/SNF related BAF chromatin remodeling complex subunit D2)
